CSRNP3 (cysteine and serine rich nuclear protein 3)
Homo sapiens, DoRothEA, low-confidence levels D and E

Confidence scale: A (highest, curated) to E (lowest, predicted from motifs or co-expression)

Confidence E, positive mode of regulation (419):
AASDH, ABI2, ACOX2, ADAM22, ADAMTS12, ADGRL2, AGL, AKAP6, ALDH1L2, ALKBH8, AMOT, ANGPT1, ANK2, ANKMY2, ANKRD26, ANKRD29, ANKRD50, ANKS1B, ANO1, ANO4, APLP1, APOBEC3C, ARB2A, ARHGAP28, ARHGEF9,
ARL15, ARL6, ARMH4, ARPIN, ASIC1, ASPA, ASTN2, ASXL3, ATF7IP, ATP1B2, ATP6V1B1, ATP8A1, ATRNL1, ATXN7L1, B3GALNT1, B4GALT6, B4GAT1, BBS10, BBS9, BEND6, BEX3, BICRAL, BPTF, BTBD8, BTN3A1,
BTN3A3, C2CD5, C2orf81, C3orf80, C4orf33, CACNB4, CADM1, CADM2, CAMK1G, CAPS2, CARF, CASP8AP2, CBR4, CC2D2A, CCDC102B, CCDC112, CCDC152, CCDC170, CCDC171, CCDC191, CD200R1, CDC42BPA, CDH24, CDK14, CDKL5,
CEP128, CEP41, CEP57L1, CERCAM, CETN3, CFAP418, CFI, CILK1, CLASP2, CLEC11A, CMBL, CNPY4, CNTN1, CNTN3, CNTNAP2, COG6, COL1A2, COL21A1, COL3A1, COL5A1, CPEB3, CRACD, CRISPLD1, CRMP1, CRPPA,
CTPS2, CTTNBP2, CXCL12, CXXC4, CYB5R5, CYP39A1, CYP4X1, DBT, DCLK1, DCX, DDX60, DENND1B, DGKB, DGLUCY, DHFR2, DIS3L, DLG3, DMGDH, DMXL2, DNAH6, DNAI4, DNAI7, DOCK10, DOK6, DUSP19,
DYNC2LI1, DZIP1, DZIP3, ECM2, EEIG2, EFCAB11, EFCAB7, EFNB3, ELAVL2, ELOVL2, ENTPD3, EPB41L2, EPHA3, EPOP, ERICH3, ETFBKMT, ETV1, EXD2, EXTL2, FAM133A, FAM135B, FAM13C, FAM168A, FAM171B, FAM217B,
FAM227B, FAM78B, FAT4, FAXDC2, FGF12, FGF14, FIGN, FKBP7, FKBP9, FLRT2, FREM1, FREM2, FRK, FRMPD4, FRRS1L, FRY, GABRG2, GAL3ST4, GALNT11, GCK, GLT8D2, GNG2, GNPTAB, GPRASP3, GRIA3,
GRIP1, GRIP2, GRPEL1, GSTA4, GUCY1A1, GUCY1A2, HDAC9, HFE, HLTF, HMCN1, HMGCLL1, IFIT1, IFT80, IGDCC4, IGIP, IL17RD, INPP4B, IRAK1BP1, ISLR, JAM2, KANK4, KBTBD7, KCNIP4, KCNJ3, KCNN3,
KIAA0586, KIAA0825, KIF3A, KIF3C, KITLG, KLF12, KLHL3, KLLN, KPNA5, KRT222, LCA5, LCLAT1, LRRC17, LRRCC1, LRRN3, LRRTM1, LRRTM3, LUM, LYRM7, MACROD2, MAP6, MAP9, MAPK10, MBLAC2, MBNL3,
MCC, METTL15, MIR1915HG, MLLT3, MMP16, MNS1, MORN4, MRAP2, MSH2, MTBP, NAALAD2, NAALADL2, NAP1L3, NAPEPLD, NAV3, NBEA, NBPF1, NCALD, NCKAP5, NEK1, NEK11, NFIA, NFIB, NFKBIB, NID2,
NME5, NOL4, NR3C2, NREP, NRXN1, NSUN3, NTHL1, NUBPL, NUDT6, NYNRIN, OLFML1, ONECUT2, OPHN1, OSGEPL1, P2RX7, PABPC4L, PACRG, PBX1, PBX3, PCDHA10, PCDHB13, PCLO, PDE5A, PEAK1, PECR,
PEG10, PFKM, PGR, PHYHIPL, PKIA, PLP1, PLPPR4, PNMA8A, POFUT3, PPIP5K2, PPM1H, PREPL, PRKACB, PSD3, PTCH2, PTN, PTPRN2, PUS7L, PXMP4, R3HDM1, RAB9B, RABGAP1L, RALGPS1, RARB, RASA1,
RASAL2, RASSF9, RAVER2, RBM43, RCBTB2, RHOG, RIC8B, RNF180, RPGRIP1L, RUNX1T1, SANBR, SARS1, SCAI, SCAMP1, SCN2A, SCN2B, SCN3A, SCN3B, SCUBE2, SEMA3C, SEMA6D, SERPINB1, SESN3, SGCE, SHANK2,
SKIC3, SKP2, SLC18B1, SLC25A12, SLC25A40, SLC2A13, SLC30A4, SLC38A11, SLC39A10, SLC6A1, SLC8A1, SLF2, SMARCA2, SMYD2, SNAP91, SPEF2, SPIN1, SPIN4, SRGAP3, ST6GALNAC5, STAMBPL1, STMN2, SYT1, TAGLN3, TBC1D19,
TBC1D4, TBC1D5, TBC1D8B, TCF4, TCTN1, TENM4, TET1, THNSL1, THY1, TLR3, TMEM130, TMEM144, TMEM14A, TMEM169, TMEM17, TMEM178B, TMEM179, TMEM25, TMEM65, TMOD2, TMX4, TNFRSF19, TNFSF13B, TNRC6B, TOGARAM1,
TRAM1L1, TRERF1, TRIL, TRIM2, TRIM6, TRIQK, TTC8, TTLL1, UBA7, UNC5C, UNC80, VPS45, VSNL1, VWA8, WASF1, WDR7, WNK3, ZBED8, ZBTB14, ZBTB41, ZC2HC1A, ZC3H6, ZC4H2, ZDHHC15, ZFHX4,
ZFP14, ZMAT3, ZMYM4, ZNF236, ZNF248, ZNF30, ZNF391, ZNF445, ZNF491, ZNF519, ZNF521, ZNF618, ZNF704, ZNF713, ZNF737, ZNF843, ZNF860, ZRANB3, ZSWIM5
